# TIMP2

Organism: Homo sapiens
Source: miEAA, NPInter mature

microRNAs (47):
- hsa-miR-106a-3p
- hsa-miR-106b-3p
- hsa-miR-1252-5p
- hsa-miR-1292-5p
- hsa-miR-130a-3p
- hsa-miR-130b-3p
- hsa-miR-149-3p
- hsa-miR-17-3p
- hsa-miR-185-3p
- hsa-miR-20a-3p
- hsa-miR-20b-3p
- hsa-miR-301a-3p
- hsa-miR-301b-3p
- hsa-miR-3133
- hsa-miR-3139
- hsa-miR-3156-5p
- hsa-miR-3666
- hsa-miR-378a-3p
- hsa-miR-378b
- hsa-miR-378c
- hsa-miR-422a
- hsa-miR-4251
- hsa-miR-4294
- hsa-miR-4295
- hsa-miR-4300
- hsa-miR-450b-3p
- hsa-miR-454-3p
- hsa-miR-483-3p
- hsa-miR-495-3p
- hsa-miR-501-3p
- hsa-miR-519a-3p
- hsa-miR-519b-3p
- hsa-miR-519c-3p
- hsa-miR-519d-3p
- hsa-miR-526b-3p
- hsa-miR-541-3p
- hsa-miR-548b-3p
- hsa-miR-548t-5p
- hsa-miR-552-3p
- hsa-miR-5688
- hsa-miR-570-3p
- hsa-miR-589-3p
- hsa-miR-616-3p
- hsa-miR-764
- hsa-miR-920
- hsa-miR-924
- hsa-miR-93-3p
